glycosaminoglycan metabolic process
Drosophila melanogaster, Gene Ontology annotations

The chemical reactions and pathways involving glycosaminoglycans, any of a group of linear polysaccharides composed of repeating disaccharide units.

Identifier: GO:0030203
Synonyms: glycosaminoglycan metabolism
Parent terms: is a aminoglycan metabolic process
Child terms with annotated genes: peptidoglycan metabolic process (8); glycosaminoglycan biosynthetic process (4); glycosaminoglycan catabolic process (11)
Aspect: biological process
Evidence codes: IEA electronic annotation

Genes annotated directly (2):
- CG18278 (uncharacterized protein): involved in, IEA
- CG30059 (uncharacterized protein): involved in, IEA

Further genes annotated to more specific terms (15):
- beta3GalTII (beta-1,3-Galactosyltransferase II)
- betaGlu (beta glucuronidase)
- CG15117 (uncharacterized protein)
- GNBP1 (Gram-negative bacteria binding protein 1)
- PGRP-LB (Peptidoglycan recognition protein LB)
- PGRP-SA (Peptidoglycan recognition protein SA)
- PGRP-SB1 (Peptidoglycan recognition protein SB1)
- PGRP-SB2 (Peptidoglycan recognition protein SB2)
- PGRP-SC1a (Peptidoglycan recognition protein SC1a)
- PGRP-SC1b (Peptidoglycan recognition protein SC1b)
- PGRP-SC2 (Peptidoglycan recognition protein SC2)
- sfl (sulfateless)
- sgl (sugarless)
- Sgsh (N-sulfoglucosamine sulfohydrolase)
- ttv (tout-velu)
